Organism: Homo sapiens
Source: Harmonizome dataset COSMIC Cell Line Gene CNV Profiles
Set type: cell line
Association: gene-cell line associations by copy number variation of gene across cell lines
Measurement: copy number variation by microarray

High copy number (550):
TAF1B, OSR1, LINC00299, PDIA6, PBX1, MIR4757, ATP6V1C2, ADI1, TPO, PXDN, LOC400940, NT5C1B-RDH14, RPS7, TRAPPC12, KCNF1, RNASEH1, RDH14, ALLC, NT5C1B, ALKAL2, CYS1, YWHAQ, SH3YL1, ACP1, TMEM18,
KLF11, CPSF3, FAM110C, RRM2, SNTG2, COLEC11, GRHL1, ITGB1BP1, ADAM17, IAH1, VASH1, ISCA2, IRF2BPL, LOC339529, PGF, ENTPD5, LIN52, MIR4505, RIOX1, MIR4429, ALDH6A1, PTGR2, ID2, C1orf198, LDAH,
ZDHHC22, ZFYVE1, EIPR1, VIPAS39, AHSA1, NGB, MIR1260A, PAPLN, E2F6, MYT1L, PNMA1, SLC8A3, SMOC1, LINC00570, FCF1, MLH3, DPF3, SOX11, APOB, ABCD4, EIF2B2, AREL1, TMED8, ISM2, MIDEAS,
ANGEL1, RPS6KL1, VSX2, LTBP2, DCAF4, MBOAT2, ASAP2, SMC6, RBM25, FAM161B, ESRRB, KIDINS220, MIR4261, MSGN1, ZNF410, NUMB, TMEM63C, NOXRED1, RHOB, POMT2, COQ6, NPC2, SYNDIG1L, MIR4709, GSTZ1,
VRTN, DLST, BBOF1, PROX2, ACYP1, SAMD15, YLPM1, GEN1, MIR4677, DEGS2, DIO3, CRIP2, TTLL5, SNORD114-14, LINC00605, CRIP1, ERG28, ATP5MJ, BRF1, SNORD113-1, MIR541, TMEM121, MIR496, MIR495, MIR493,
SERPINA13P, MIR539, NUDT14, YY1, AKT1, DIO3OS, SERPINA12, MTA1, ASPG, MIR411, GSKIP, EML1, ADAM20P1, BATF, ZBTB42, DICER1, CHGA, PACS2, SLC25A47, TCL1B, TCL1A, MIR889, MIR3173, MIR412, CCDC85C,
EVL, AKT3, LOC145474, ATF6, DYNC1H1, SLIRP, DICER1-AS1, SYNJ2BP, COX16, TDRD9, JDP2, EIF5, TNFAIP2, MOAP1, TGFB3, MIR5698, SERPINA10, MIR299, SNORD113-5, SNORD113-6, SNORD113-7, SNORD113-2, SERPINA1, RTL1, CINP,
HSP90AA1, BDKRB1, BDKRB2, SNORD113-4, SNORD113-9, MIR431, PLD4, TEDC1, BTBD7, GPR132, GDF7, COX8C, DLK1, SIVA1, MIR433, MIR432, ASB2, PAPOLA, SNORD114-7, COA8, SNORD114-19, SNORD114-18, SNORD114-13, SNORD114-12, SNORD114-11,
SNORD114-10, SNORD114-17, SNORD114-16, SNORD114-2, SNORD114-3, SNORD114-9, MIR329-2, MIR329-1, LINC00239, SNORD114-8, AHNAK2, CEP170B, BCL11B, AK7, FAM181A-AS1, MIR127, SNORD114-15, SERPINA11, LINC02914, SLIRP-OT1, SNHG10, MIR323A, MIR323B, IFI27L1, IFI27L2,
MIR2392, MIR656, MIR655, ATG2B, MIR382, MIR380, ADCK1, SNORA28, HPCAL1, C14orf132, TRMT61A, MIR300, JAG2, SNRPD2P2, GOLGA5, MIR381, MIR654, PPP2R5C, GSC, GON7, SNORD114-22, SNORD114-23, SNORD114-21, SNORD114-26, SNORD114-27,
SNORD114-24, SNORD114-25, SNORD114-28, EXOC3L4, TMEM179, MIR377, SYNJ2BP-COX16, MEG3, MEG9, MEG8, MIR543, MIR758, CKB, MIR1185-1, MIR487B, MIR487A, SNORD114-29, TTC32, HHIPL1, MIR337, MOK, RGS6, SLC24A4, MIR494, VSNL1,
SDCCAG8, SNORD114-4, SNORD114-5, SNORD114-6, SNORD114-1, BAG5, SNORA80B, MARK3, KIF26A, WARS1, MIR485, CCNK, UBR7, PRIMA1, MIR1185-2, MIR410, MIR4710, SPTLC2, RD3L, MIR770, ITPK1, MIR376A2, MIR376A1, MIR134, MIR136,
SNORD114-20, ZFYVE21, CYP46A1, INF2, DDX24, ALKBH1, SNW1, TCL6, SERPINA6, SERPINA3, SERPINA4, MIR379, MIR376B, MIR376C, OTUB2, SERPINA5, LINC00954, ITPK1-AS1, ADAM21P1, GLRX5, BTBD6, CCDC197, GPATCH2L, UNC79, MIR1193,
FLVCR2, SYNE3, MIR1197, CDCA4, SNORD114-30, SNORD114-31, MIR154, MIR345, RAD51AP2, SERPINA9, PPP4R4, ODC1, MIR409, FAM181A, MIR369, RIN3, TEX22, BEGAIN, SLC25A29, ZNF839, WDR25, CLMN, WDR20, PPP1R13B, CLBA1,
IFI27, MED6, XRCC3, ADSS1, SETD3, C14orf180, PCNX1, PPP1R13B-DT, VESTAR, MIR1247, LINC00523, MIR665, LGMN, TTC9, MIR668, ADAM20, MAP3K9, PSEN1, IFT43, ADAM21, LYSET, KLC1, NEK9, TMED10, TECPR2,
RCOR1, MATN3, STON2, TSHR, ZC2HC1C, DIO2, LOC100506474, SDC1, HS1BP3, WDR35, PUM2, FOS, LINC01550, GREB1, MIR3125, LAPTM4A, ANKRD9, MIR4309, GTF2A1, SLAMF1, SEL1L, CPSF2, NDUFB1, NCSTN, TRIB2,
SUMO1P3, TRIP11, SLAMF6, TC2N, LPIN1, GPR65, PPP4R3A, LINC00911, MIR4262, VANGL2, LOC100129345, CD84, VRK1, FLRT2, FBLN5, NTSR2, COPA, ATXN3, GALC, CATSPERB, FOXN3, FOXN3-AS1, CALM1, FOXN3-AS2, LINC00642,
SPATA7, TDP1, SNORA11B, TTC8, PSMC1, DGLUCY, NRDE2, ZC3H14, CCDC88C, TTC7B, EFCAB11, KANSL1, GPR68, EML5, KANSL1-AS1, KCNK13, KCNK10, SNORA79, RNU6-31P, MACF1, PABPC4, SNORA55, PPIEL, HEYL, BMP8A,
NT5C1A, HPCAL4, MFSD2A, BMP8B, PPIE, OXCT2, TRIT1, ATP5PF, ADAMTS1, LINC00515, MIR155, MRPL39, LOC339622, MIR155HG, JAM2, LINC00158, GABPA, CXADR, LINC01549, MIRLET7C, BTG3, MIR125B2, MIR99A, C21orf91-OT1, C21orf91,
LINC03147, NCAM2, ADAMTS5, MIR4759, D21S2088E, LINC00317, LINC00320, LINC00308, RNU6-67P, MIR488, APP, USP25, RNF144A, GRASLND, FLJ33534, KLHL29, CMPK2, LINC00314, SLC66A3, ASTN1, RSAD2, LINC00113, NOL10, MAP3K7CL, LINC00189,
CIMIP5, CCT8, NRIP1, ACOT1, LOC388813, SAMSN1-AS1, SAMSN1, CHODL, TMPRSS15, HEATR4, LINC00161, HEMK2, CYYR1, ACOT4, ACOT2, LOC100506274, USP16, RWDD2B, ACOT6, LOC645949, DNAL1, LINC00487, TRAF3, AMN, TSNAX,
KCNS3, LINC00582, SIPA1L1, DISC1, SNORD56B, LTN1, ROCK2, CDC42BPB, SNORD74, ELK2AP, DIO2-AS1, CEP128, NRXN3, LINC00221, LINC01148, PTPN21, RPS6KA5, ERC1, IGHG1, IGHE, IGHD, ADAM6, FAM30A, LINC00226, SNORD112

Low copy number (2):
CACNA1E, UGT2B28

Gene set: NCI-H1694
disease: carcinoma; classic small cell lung cancer (lung primary) (Cell Line Ontology, CLO_0008013)
